Set: response to heat
Species: Homo sapiens
Database: Harmonizome dataset GO Biological Process Annotations 2015
Description: Any process that results in a change in state or activity of a cell or an organism (in terms of movement, secretion, enzyme production, gene expression, etc.) as a result of a heat stimulus, a temperature stimulus above the optimal temperature for that organism. (Gene Ontology, GO_0009408)
Link: http://amigo.geneontology.org/amigo/term/GO:0009408
Set type: biological process

Genes (106):
ABCC2 AKT1 AKT1S1 ARPP21 ASIC3 ATM ATR ATXN3 ATXN3L CALCA CAMK2A CAMK2B CAMK2D CAMK2G CASQ1 CCAR2 CCL2 CD14 CDKN1A CETN1 CLPB CPB2 CREBBP CRNN CXCL10
CXCL12 DHX9 DNAJA1 DNAJA2 DNAJA3 DNAJA4 DNAJB1 DNAJB4 EIF2B1 EIF2B2 EIF2B3 EIF2B4 EIF2B5 EP300 FGF1 FKBP4 GCLC GSK3B HDAC2 HDAC6 HIKESHI HMOX1 HSBP1 HSF1 HSP90AA1
HSP90AB1 HSPA1L HSPA6 HSPA8 HTRA2 IGF1 IGFBP7 IL1A IL6 IRAK1 LYN MAP2K7 MAPK1 MAPK3 MAPKAPK2 MICA MICB MLST8 MSTN MTOR MYOF NOS1 NOS3 OSM P2RX3
PDCD6 PKLR POLR2D PSIP1 PTGES3 RBBP7 RPA1 RPA2 RPA3 RPS6KB1 RPTOR SCARA5 SIRT1 SLC52A3 SLU7 SOD1 SST ST8SIA1 STAC TACR1 TFEC TGFB1I1 THBS1 TP53INP1 TPR
TRPV2 TRPV3 TRPV4 VCP XYLT1 YWHAE
